oxidoreductase activity, acting on metal ions
Schizosaccharomyces pombe, Gene Ontology annotations

Catalysis of an oxidation-reduction in which the oxidation state of metal ion is altered.

Identifier: GO:0016722
Parent terms: is a oxidoreductase activity
Child terms with annotated genes: oxidoreductase activity, acting on metal ions, NAD or NADP as acceptor (4); oxidoreductase activity, acting on metal ions, oxygen as acceptor (2)
Aspect: molecular function
Evidence codes: IEA electronic annotation; IMP mutant phenotype

Genes annotated directly (2):
- frp1 (Fe(3+)-chelate reductase Frp1): enables, IMP (happens during cellular response to iron ion starvation; part of iron import into cell) PMID:8321236; IEA
- frp2 (ferric-chelate reductase Frp2): enables, IEA

Further genes annotated to more specific terms (4):
fio1, SPOM_SPBC12C2.03C, SPOM_SPAC1783.01, fxn1
